regulation of autophagy
Candida dubliniensis CD36, Gene Ontology annotations

Any process that modulates the frequency, rate or extent of autophagy. Autophagy is the process in which cells digest parts of their own cytoplasm.

Identifier: GO:0010506
Parent terms: is a regulation of catabolic process
Regulates: regulates autophagy
Child terms with annotated genes: negative regulation of autophagy (1); positive regulation of autophagy (6); regulation of macroautophagy (3)
Aspect: biological process
Evidence codes: IEA electronic annotation

Genes annotated directly (3):
- ATG1 (serine/threonine protein kinase): acts upstream of or within, IEA
- CD36_52940 (serine/threonine protein kinase): acts upstream of or within, IEA
- CD36_80720 (serine/threonine protein kinase): acts upstream of or within, IEA

Further genes annotated to more specific terms (7):
TOR1, PTC6, TSC2, GCN1, ASC1, IRE1, GCN2
